# Pcbp2 (poly(rC) binding protein 2)

Organism: Mus musculus
Source: TFLink, small-scale evidence

Targets (1):
- Trp53 (transformation related protein 53): inferred by curator [TRRUST]; PMID 22198284, 29087512
